Organism: Gallus gallus
Source: miRDB v6.0
Method: targets predicted by MirTarget, scored from 50 to 100; a score above 80 is most likely real

Predicted targets, score 80 to 90 (24):
ALKBH2, ATP10B, DAGLA, DCDC2, EPC1, F2R, GORAB, GPC5, HDAC9, HHIP, IKBIP, KCTD12, KCTD2, KIF26B, LAMTOR3, METTL11B, MTERF2, PIK3CD, RAB17, SLC20A2, SLC45A4, TCHP, UBE2G1, VPS53

Predicted targets, score 90 to 100 (6):
- ANKRD52 (ankyrin repeat domain 52)
- BSG (basigin)
- CCDC53 (coiled-coil domain containing 53)
- SWSAP1 (SWIM-type zinc finger 7 associated protein 1)
- SYCN (syncollin)
- ZFP2 (ZFP2 zinc finger protein)

Transcript models since retired from RefSeq, score 80 or more (20):
- XM_004937909
- XM_015288799
- XM_015281423
- XM_015293057
- XM_004937725
- XM_015288805
- XM_015281427
- XM_015288813
- XM_004937722
- XM_004937731
- XM_015276240
- XM_015283993
- XM_015287000
- XM_015278444
- XM_015281424
- XM_004937723
- XM_425495
- XM_015288794
- XM_015281426
- XM_015286993

microRNA: gga-miR-1722-5p
